Organism: Caenorhabditis elegans
Source: WormEnrichr library GO Biological Process GeneRIF Predicted zscore
Set type: genes predicted for the term from their co-expression with genes already linked to it

Genes (200):
abts-3, ace-2, acy-3, aex-3, apa-2, atgp-1, B0198.3, bam-2, bar-1, bug-1, C14A4.12, C26D10.6, C34F6.10, camt-1, cca-1, cccp-1, cdh-1, ceh-18, cest-26, cfi-1, ckr-2, cla-1, clip-1, cpna-5, daf-4,
daf-5, deb-1, dep-1, dgk-1, dgk-5, DH11.5, dlk-1, dmsr-8, dnbp-1, dyc-1, dyn-1, egl-10, egl-15, egl-19, egl-2, egl-44, egl-8, eps-8, exc-5, exc-7, F13D2.1, F21D12.3, F28C1.3, F28E10.1, F32B5.7,
F43B10.1, fdgt-1, fln-2, fmil-1, frm-3, gap-1, gbb-1, gei-1, gfrl-1, glt-4, gpa-7, gpcp-1, H10E21.5, H11E01.3, hda-4, hif-1, hir-1, hlb-1, hlh-30, ida-1, ilcr-1, inx-1, jac-1, jnk-1, jph-1,
K02A6.3, K05F1.6, K09F5.6, kcc-2, kin-1, kin-2, kin-29, klc-2, klp-4, lec-3, lev-10, lfi-1, lgc-39, lim-9, lin-14, lin-18, lin-2, lin-59, madd-2, marc-5, max-1, mca-3, mef-2, mgl-2, mig-39,
mlk-1, mpz-1, mrp-1, ncr-1, ncs-2, ncx-2, nep-11, nep-2, nep-21, nhr-88, nhx-4, nkb-1, nlg-1, nlr-1, nrx-1, olrn-1, pan-1, par-1, pde-1, pde-4, pde-6, pdfr-1, pes-7, pitp-1, plc-1,
plx-2, pry-1, ptl-1, ptp-1, ptp-3, qui-1, rbc-1, rbf-1, rgs-6, rhgf-1, rig-3, rig-6, rpm-1, rpy-1, rskn-2, sad-1, saeg-1, sem-4, shn-1, sipa-1, slo-1, slo-2, sma-9, soc-2, spv-1,
sup-37, syd-1, syg-1, T12A7.2, T13H5.1, T23F2.2, T28D6.4, tax-6, tmc-1, tom-1, tpa-1, trk-1, tub-2, twk-2, unc-10, unc-103, unc-104, unc-13, unc-14, unc-16, unc-2, unc-33, unc-36, unc-41, unc-43,
unc-44, unc-49, unc-53, unc-64, unc-68, unc-7, unc-70, unc-73, unc-79, unc-80, unc-82, unc-83, unc-9, vab-19, vhp-1, wdfy-3, wdr-62, xbx-5, Y43F8C.3, Y54G2A.26, Y64G10A.7, ZC190.4, zfh-2, zfp-1, zoo-1

Gene list: positive regulation of protein catabolic process (GO:0045732)
